# RNA decapping

Organism: Mus musculus
Source: Gene Ontology annotations
Aspect: biological process
Evidence codes: IDA direct assay; IEA electronic annotation; ISO sequence orthology; ISS sequence or structural similarity

Cleavage of the 5'-cap of an RNA.

Genes annotated directly (2):
- Nudt3 (nudix hydrolase 3): involved in, IDA PMID:23353937; ISS; IEA; ISO
- Nudt17 (nudix hydrolase 17): involved in, IDA PMID:23353937

Further genes annotated to more specific terms (19):
Caprin1, Cnot7, Edc3, Nudt16, Edc4, Noct, Lsm1, Pan3, Cnot4, Dcps, Epha4, Fmr1, Patl1, Dcp1a, Dxo, Dcp2, Dcp1b, Nudt12, Patl2

Identifier: GO:0110154
Parent terms: is a RNA metabolic process
Child terms with annotated genes: NAD-cap decapping (3); mRNA methylguanosine-cap decapping (17)
